Organism: Homo sapiens
Source: Harmonizome dataset HMDB Metabolites of Enzymes
Set type: metabolite
Association: protein-metabolite associations by manual literature curation
Measurement: association by literature curation

Genes (108):
- LIPE (lipase E, hormone sensitive type)
- RASGRP1 (RAS guanyl releasing protein 1)
- PNPLA4 (patatin like domain 4, phospholipase and triacylglycerol lipase)
- UNC13A (unc-13 homolog A)
- DGKG (diacylglycerol kinase gamma)
- PRKD2 (protein kinase D2)
- ARHGAP29 (Rho GTPase activating protein 29)
- PLPP1 (phospholipid phosphatase 1)
- CDS2 (CDP-diacylglycerol synthase 2)
- ARAF (A-Raf proto-oncogene, serine/threonine kinase)
- PLPP2 (phospholipid phosphatase 2)
- PRKCI (protein kinase C iota)
- PLCD4 (phospholipase C delta 4)
- UNC13B (unc-13 homolog B)
- PLCB1 (phospholipase C beta 1)
- RASSF1 (Ras association domain family member 1)
- PLCD1 (phospholipase C delta 1)
- PLEKHM3 (pleckstrin homology domain containing M3)
- PLCE1 (phospholipase C epsilon 1)
- MYO9B (myosin IXB)
- SGMS2 (sphingomyelin synthase 2)
- ARHGAP45 (Rho GTPase activating protein 45)
- RASGRP2 (RAS guanyl releasing protein 2)
- CDC42BPA (CDC42 binding protein kinase alpha)
- SGMS1 (sphingomyelin synthase 1)
- DGAT2L6 (diacylglycerol O-acyltransferase 2 like 6)
- PRKCE (protein kinase C epsilon)
- TRPC7 (transient receptor potential cation channel subfamily C member 7)
- PLCG2 (phospholipase C gamma 2)
- GAL3ST1 (galactose-3-O-sulfotransferase 1)
- DGKH (diacylglycerol kinase eta)
- PLCG1 (phospholipase C gamma 1)
- UNC13C (unc-13 homolog C)
- PLPP3 (phospholipid phosphatase 3)
- PLCD3 (phospholipase C delta 3)
- PRKCD (protein kinase C delta)
- PRKCB (protein kinase C beta)
- PITPNM1 (phosphatidylinositol transfer protein membrane associated 1)
- AGK (acylglycerol kinase)
- PNLIPRP3 (pancreatic lipase related protein 3)
- KSR1 (kinase suppressor of ras 1)
- PNLIPRP2 (pancreatic lipase related protein 2 (gene/pseudogene))
- AKAP13 (A-kinase anchoring protein 13)
- MOGAT3 (monoacylglycerol O-acyltransferase 3)
- CDC42BPG (CDC42 binding protein kinase gamma)
- PRKD1 (protein kinase D1)
- BRAF (B-Raf proto-oncogene, serine/threonine kinase)
- ARHGEF28 (Rho guanine nucleotide exchange factor 28)
- VAV3 (vav guanine nucleotide exchange factor 3)
- RAPGEF2 (Rap guanine nucleotide exchange factor 2)
- AWAT1 (acyl-CoA wax alcohol acyltransferase 1)
- PRKCA (protein kinase C alpha)
- PLCZ1 (phospholipase C zeta 1)
- PNPLA3 (patatin like domain 3, 1-acylglycerol-3-phosphate O-acyltransferase)
- DEF8 (differentially expressed in FDCP 8 homolog)
- PRKCH (protein kinase C eta)
- PLCB4 (phospholipase C beta 4)
- PLEKHM1 (pleckstrin homology and RUN domain containing M1)
- MOGAT1 (monoacylglycerol O-acyltransferase 1)
- CEL (carboxyl ester lipase)
- DGKD (diacylglycerol kinase delta)
- TRPC3 (transient receptor potential cation channel subfamily C member 3)
- ARHGEF2 (Rho/Rac guanine nucleotide exchange factor 2)
- PRKCG (protein kinase C gamma)
- RAF1 (Raf-1 proto-oncogene, serine/threonine kinase)
- DAGLB (diacylglycerol lipase beta)
- MOGAT2 (monoacylglycerol O-acyltransferase 2)
- CDC42BPB (CDC42 binding protein kinase beta)
- DGAT2 (diacylglycerol O-acyltransferase 2)
- PNLIP (pancreatic lipase)
- PLCB2 (phospholipase C beta 2)
- CDS1 (CDP-diacylglycerol synthase 1)
- LPL (lipoprotein lipase)
- CHPT1 (choline phosphotransferase 1)
- PRKD3 (protein kinase D3)
- LIPF (lipase F, gastric type)
- STAC3 (SH3 and cysteine rich domain 3)
- ROCK1 (Rho associated coiled-coil containing protein kinase 1)
- DGKE (diacylglycerol kinase epsilon)
- PNLIPRP1 (pancreatic lipase related protein 1)
- PLCH1 (phospholipase C eta 1)
- VAV2 (vav guanine nucleotide exchange factor 2)
- PLCB3 (phospholipase C beta 3)
- AWAT2 (acyl-CoA wax alcohol acyltransferase 2)
- CDIPT (CDP-diacylglycerol--inositol 3-phosphatidyltransferase)
- PGS1 (phosphatidylglycerophosphate synthase 1)
- ROCK2 (Rho associated coiled-coil containing protein kinase 2)
- DGKQ (diacylglycerol kinase theta)
- PRKCQ (protein kinase C theta)
- PRKCZ (protein kinase C zeta)
- CIT (citron rho-interacting serine/threonine kinase)
- PCYT1A (phosphate cytidylyltransferase 1A, choline)
- DGAT1 (diacylglycerol O-acyltransferase 1)
- RASGRP4 (RAS guanyl releasing protein 4)
- DAGLA (diacylglycerol lipase alpha)
- KSR2 (kinase suppressor of ras 2)
- DGKB (diacylglycerol kinase beta)
- PNPLA2 (patatin like domain 2, triacylglycerol lipase)
- TNS2 (tensin 2)
- DGKK (diacylglycerol kinase kappa)
- LIPG (lipase G, endothelial type)
- GMIP (GEM interacting protein)
- DGKA (diacylglycerol kinase alpha)
- SLC27A1 (solute carrier family 27 member 1)
- LIPC (lipase C, hepatic type)
- PLCH2 (phospholipase C eta 2)
- TRPC6 (transient receptor potential cation channel subfamily C member 6)
- DGKI (diacylglycerol kinase iota)

Set: DG(22:1n9/0:0/22:1n9)
Link: http://www.hmdb.ca/metabolites/HMDB56251
